# orofaciodigital syndrome XIX

Organism: Danio rerio
Source: Alliance of Genome Resources disease annotations
Evidence codes: IEA electronic annotation

An orofaciodigital syndrome that is characterized by tongue nodules; dental anomalies including congenital absence or abnormal shape of incisors; narrow, high-arched or cleft palate; retrognathia; and digital anomalies that has material basis in homozygous mutation in the SCNM1 gene on chromosome 1q21.

Associated genes (1):
- scnm1 (sodium channel modifier 1): implicated via orthology, IEA based on SCNM1 (Hsa)

Identifier: DOID:0060960
Synonyms: OFD19; OFDS XIX; ORAL-FACIAL-DIGITAL SYNDROME, TYPE XIX; OROFACIODIGITAL SYNDROME 19
Parent terms: is a autosomal recessive disease; is a orofaciodigital syndrome
